Organism: Rattus norvegicus
Source: Rat Genome Database Pathway Ontology annotations
Evidence codes: ISO sequence orthology

Genes annotated directly: ISO from SMPDB (30):
- Atp1a2 (ATPase Na+/K+ transporting subunit alpha 2)
- Atp1b3 (ATPase Na+/K+ transporting subunit beta 3)
- Oprm1 (opioid receptor, mu 1)
- Atp1a3 (ATPase Na+/K+ transporting subunit alpha 3)
- Adra1a (adrenoceptor alpha 1A)
- Grin1 (glutamate ionotropic receptor NMDA type subunit 1)
- Kcnip2 (potassium voltage-gated channel interacting protein 2)
- Htr1a (5-hydroxytryptamine receptor 1A)
- Pcsk2 (proprotein convertase subtilisin/kexin type 2)
- Cacnb1 (calcium voltage-gated channel auxiliary subunit beta 1)
- Cacna2d2 (calcium voltage-gated channel auxiliary subunit alpha2delta 2)
- Atp1a1 (ATPase Na+/K+ transporting subunit alpha 1)
- Grin3a (glutamate ionotropic receptor NMDA type subunit 3A)
- Fxyd2 (FXYD domain-containing ion transport regulator 2)
- Cacna1a (calcium voltage-gated channel subunit alpha1 A)
- Atp1a4 (ATPase Na+/K+ transporting subunit alpha 4)
- Scn1b (sodium voltage-gated channel beta subunit 1)
- Slc6a2 (solute carrier family 6 member 2)
- Atp1b1 (ATPase Na+/K+ transporting subunit beta 1)
- Slc6a4 (solute carrier family 6 member 4)
- Slc6a3 (solute carrier family 6 member 3)
- Atp1b2 (ATPase Na+/K+ transporting subunit beta 2)
- Chrnb2 (cholinergic receptor nicotinic beta 2 subunit)
- Kcnd2 (potassium voltage-gated channel subfamily D member 2)
- Grin2a (glutamate ionotropic receptor NMDA type subunit 2A)
- Chrna4 (cholinergic receptor nicotinic alpha 4 subunit)
- Pomc (proopiomelanocortin)
- Drd1 (dopamine receptor D1)
- Atp1b4 (ATPase Na+/K+ transporting family member beta 4)
- Scn10a (sodium voltage-gated channel alpha subunit 10)

Pathway: cocaine pharmacodynamics pathway
The pathway of cocaine-target interaction and of the biochemical or physiological responses to drug. Cocaine has few medical uses, mostly as local anesthetic during surgery. Genetic variations can cause differences in the response of the organism to the drug.
Identifier: PW:0002535
Parent terms: is a cocaine drug pathway
